Organism: Xenopus tropicalis
Source: Alliance of Genome Resources disease annotations
Evidence codes: IEA electronic annotation

Associated genes (11):
- abhd4 (abhydrolase domain containing 4): implicated via orthology, IEA based on ICT1 (Sce)
- abhd5 (abhydrolase domain containing 5): implicated via orthology, IEA based on ICT1 (Sce)
- elovl1 (ELOVL fatty acid elongase 1): implicated via orthology, IEA based on ELOVL1 (Hsa)
- krt78 (keratin 78, gene 1): implicated via orthology, IEA based on KRT2 (Hsa)
- krt78.2 (keratin 78, gene 2): implicated via orthology, IEA based on KRT2 (Hsa)
- krt78.4 (keratin 78, gene 4): implicated via orthology, IEA based on KRT2 (Hsa)
- LOC100485189 (trypsin): implicated via orthology, IEA based on KLK11 (Hsa)
- LOC100485347 (trypsin): implicated via orthology, IEA based on KLK11 (Hsa)
- LOC100487533 (trypsin): implicated via orthology, IEA based on KLK11 (Hsa)
- mdm2 (MDM2 proto-oncogene): marker via orthology, IEA based on MDM2 (Hsa) | implicated via orthology, IEA based on Mdm2 (Rno)
- slc27a4 (solute carrier family 27 member 4): implicated via orthology, IEA based on SLC27A4 (Hsa)

Further genes annotated to more specific terms (50):
- abca12 (ATP binding cassette subfamily A member 12)
- acsl3 (acyl-CoA synthetase long chain family member 3)
- acsl4 (acyl-CoA synthetase long-chain family member 4)
- aldh3a2 (aldehyde dehydrogenase 3 family member A2)
- aldh3b1 (aldehyde dehydrogenase 3 family member B1)
- aldh3b4 (aldehyde dehydrogenase 3 family member B4)
- alox12b (arachidonate 12-lipoxygenase, 12R type)
- alox15b (arachidonate 15-lipoxygenase, type B)
- cers3 (ceramide synthase 3)
- cyp4f2 (cytochrome P450 family 4 subfamily F member 2)
- cyp4f22 (cytochrome P450 family 4 subfamily F member 22)
- ercc2 (excision repair cross-complementation group 2)
- foxp3 (forkhead box P3)
- gjb2 (gap junction protein beta 2)
- gnpnat1 (glucosamine-phosphate N-acetyltransferase 1)
- hsd17b6 (hydroxysteroid (17-beta) dehydrogenase 6)
- jup (junction plakoglobin)
- krt24 (keratin 24)
- krt57 (keratin 57)
- lbr (lamin B receptor)
- LOC100494615 (ovomucoid)
- LOC100494678 (arachidonate 15-lipoxygenase B)
- LOC100498051 (sulfotransferase 2B1)
- LOC100498066 (retinol dehydrogenase 7)
- LOC100498221 (17-beta-hydroxysteroid dehydrogenase type 6)
- LOC116407817 (ATP-binding cassette sub-family A member 12-like)
- LOC116408939 (hydroperoxide isomerase ALOXE3-like)
- lrp1 (LDL receptor related protein 1)
- mbtps2 (membrane bound transcription factor peptidase, site 2)
- nipal4 (NIPA-like domain containing 4)
- nsdhl (NAD(P) dependent 3-beta-hydroxysteroid dehydrogenase NSDHL)
- orai1 (ORAI calcium release-activated calcium modulator 1)
- phgdh (phosphoglycerate dehydrogenase)
- piga (phosphatidylinositol glycan anchor biosynthesis class A)
- pigl (phosphatidylinositol glycan anchor biosynthesis class L)
- pnpla1 (patatin like phospholipase domain containing 1)
- pnpla2 (patatin like phospholipase domain containing 2)
- pnpla3 (patatin like phospholipase domain containing 3)
- prss8 (serine protease 8)
- rdh16.2 (retinol dehydrogenase 16 gene 2)
- rdh16.3 (retinol dehydrogenase 16 gene 3)
- rdh7 (retinol dehydrogenase 7)
- rdh7.2 (retinol dehydrogenase 7, gene 2)
- st14 (suppression of tumorigenicity 14)
- stim1 (stromal interaction molecule 1)
- sts (steroid sulfatase)
- sult2a1 (sulfotransferase family 2A member 1)
- tgm1 (transglutaminase 1)
- XB5850668 (SULT2 family member)
- XB986081 (provisional ortholog of sulfotransferase family 2B member 1)

Disease: ichthyosis
A skin disease characterized by drying and scaling of skin with the accumulation of thick scales and cracks that may be painful or bleed.
Identifier: DOID:1697
Synonyms: ichthyoses; non-syndromic ichthyosis; xeroderma; xerodermas
Parent terms: is a keratosis; is a Skin Abnormalities; is a Infant, Newborn, Diseases
Child terms with annotated genes: Stormorken syndrome (2); autosomal recessive congenital ichthyosis (36); bullous congenital ichthyosiform erythroderma (3); Neu-Laxova syndrome 1 (1); keratosis pilaris atrophicans (3); photosensitive trichothiodystrophy 1 (1); CHIME syndrome (1); Sjogren-Larsson syndrome (5); X-linked ichthyosis (2); ichthyosis vulgaris (1); epidermolytic hyperkeratosis (6); IFAP Syndrome (1); Keratitis-Ichthyosis-Deafness Syndrome (1)
